gamma-tubulin complex localization
Rattus norvegicus, Gene Ontology annotations

Any process in which a gamma-tubulin complex is transported to, or maintained in, a specific location.

Identifier: GO:0033566
Synonyms: establishment and maintenance of gamma-tubulin complex localization; gamma-tubulin complex localisation
Parent terms: is a protein-containing complex localization
Aspect: biological process
Evidence codes: IEA electronic annotation; ISO sequence orthology

Genes annotated directly (2):
- Cep72 (centrosomal protein 72): involved in, IEA; ISO
- Mzt1 (mitotic spindle organizing protein 1): involved in, IEA; ISO
